microRNA set: cell-matrix adhesion (GO:0007160)
Species: Mus musculus
Database: miEAA, GO Annotations indirect mature

microRNAs (156):
mmu-let-7b-5p, mmu-let-7e-5p, mmu-miR-105, mmu-miR-106b-5p, mmu-miR-10a-5p, mmu-miR-1188-5p, mmu-miR-1190, mmu-miR-122-5p, mmu-miR-124-3p, mmu-miR-125b-1-3p, mmu-miR-125b-2-3p, mmu-miR-126a-3p, mmu-miR-127-3p, mmu-miR-129-1-3p, mmu-miR-129-2-3p, mmu-miR-129-5p, mmu-miR-1298-5p, mmu-miR-133a-3p, mmu-miR-136-5p, mmu-miR-139-5p, mmu-miR-140-3p, mmu-miR-148a-3p, mmu-miR-148b-3p, mmu-miR-149-5p, mmu-miR-150-5p,
mmu-miR-152-3p, mmu-miR-155-5p, mmu-miR-15a-5p, mmu-miR-15b-5p, mmu-miR-16-5p, mmu-miR-17-5p, mmu-miR-181a-5p, mmu-miR-185-5p, mmu-miR-1892, mmu-miR-1894-5p, mmu-miR-1896, mmu-miR-1897-5p, mmu-miR-1902, mmu-miR-1903, mmu-miR-1906, mmu-miR-1907, mmu-miR-190a-5p, mmu-miR-1912-3p, mmu-miR-1934-5p, mmu-miR-1941-5p, mmu-miR-1954, mmu-miR-195a-5p, mmu-miR-1960, mmu-miR-1968-5p, mmu-miR-199a-5p,
mmu-miR-19b-3p, mmu-miR-1a-3p, mmu-miR-200a-3p, mmu-miR-203-3p, mmu-miR-203-5p, mmu-miR-205-5p, mmu-miR-206-3p, mmu-miR-207, mmu-miR-212-5p, mmu-miR-214-3p, mmu-miR-22-5p, mmu-miR-223-3p, mmu-miR-224-5p, mmu-miR-24-3p, mmu-miR-26a-1-3p, mmu-miR-26a-5p, mmu-miR-291a-3p, mmu-miR-294-3p, mmu-miR-295-3p, mmu-miR-297a-5p, mmu-miR-29a-3p, mmu-miR-29b-1-5p, mmu-miR-29b-3p, mmu-miR-301b-3p, mmu-miR-302a-3p,
mmu-miR-302b-3p, mmu-miR-302d-3p, mmu-miR-3064-5p, mmu-miR-3071-5p, mmu-miR-3072-3p, mmu-miR-3084-3p, mmu-miR-3085-3p, mmu-miR-30e-5p, mmu-miR-31-5p, mmu-miR-3108-5p, mmu-miR-320-3p, mmu-miR-322-5p, mmu-miR-324-3p, mmu-miR-329-3p, mmu-miR-337-3p, mmu-miR-338-5p, mmu-miR-340-5p, mmu-miR-342-3p, mmu-miR-343, mmu-miR-344-3p, mmu-miR-344c-3p, mmu-miR-3473c, mmu-miR-34a-5p, mmu-miR-34b-5p, mmu-miR-34c-5p,
mmu-miR-362-3p, mmu-miR-362-5p, mmu-miR-377-3p, mmu-miR-3961, mmu-miR-409-5p, mmu-miR-425-5p, mmu-miR-434-3p, mmu-miR-466d-5p, mmu-miR-466f, mmu-miR-466f-3p, mmu-miR-466h-5p, mmu-miR-466i-3p, mmu-miR-466i-5p, mmu-miR-466j, mmu-miR-466k, mmu-miR-466l-5p, mmu-miR-466m-5p, mmu-miR-466n-5p, mmu-miR-466q, mmu-miR-467f, mmu-miR-471-3p, mmu-miR-488-3p, mmu-miR-490-3p, mmu-miR-497a-5p, mmu-miR-500-3p,
mmu-miR-501-3p, mmu-miR-5098, mmu-miR-511-3p, mmu-miR-5114, mmu-miR-5120, mmu-miR-5127, mmu-miR-5135, mmu-miR-532-3p, mmu-miR-541-5p, mmu-miR-654-3p, mmu-miR-666-3p, mmu-miR-669f-3p, mmu-miR-669m-5p, mmu-miR-677-5p, mmu-miR-680, mmu-miR-690, mmu-miR-692, mmu-miR-694, mmu-miR-706, mmu-miR-709, mmu-miR-712-5p, mmu-miR-743a-3p, mmu-miR-743b-3p, mmu-miR-758-3p, mmu-miR-761,
mmu-miR-7b-5p, mmu-miR-802-5p, mmu-miR-875-3p, mmu-miR-878-5p, mmu-miR-883a-5p, mmu-miR-9-5p
